Curated Gene Ontology annotations of one organism
Evidence codes: ISS sequence or structural similarity

host cell endoplasmic reticulum membrane (cellular component, GO:0044167)
- P14339 (Genome polyprotein): located in, ISS

virion membrane (cellular component, GO:0055036)
- P14339: located in, ISS

Organism: Dengue virus 2 Malaysia M3
